Disease: nephrogenic diabetes insipidus
Species: Mus musculus
Database: Rat Genome Database disease ontology annotations
Description: A diabetes insipidus that is characterized by a complete or partial resistance of the kidneys to vasopressin (ADH).
Identifier: DOID:12387
Synonyms: acquired nephrogenic diabetes insipidus; ADH-Resistant Diabetes Insipidus; Congenital Nephrogenic Diabetes Insipidus; Diabetes Insipidus Renalis; NDI; vasopressin-resistant diabetes insipidus
Parent terms: is a kidney disease; is a diabetes insipidus
Child terms with annotated genes: X-linked nephrogenic diabetes insipidus (1); nephrogenic diabetes insipidus type 2 (1)
Evidence codes: IAGP association of genotype and phenotype; IMP mutant phenotype; ISO sequence orthology

Genes annotated directly (10):
- Akr1b1 (aldo-keto reductase family 1 member B): IMP PMID:10913167
- Aqp2 (aquaporin 2): IAGP from MouseDO; IMP PMID:11035038; IMP PMID:16434568; 14 more
- Avpr2 (arginine vasopressin receptor 2): IAGP from MouseDO; ISO from ClinVar PMID:10026829; ISO from CTD PMID:12414899; 6 more
- Clcnka (chloride channel, voltage-sensitive Ka): IAGP from MouseDO; IMP PMID:9916798
- Prkca (protein kinase C, alpha): ISO from CTD PMID:25006961
- Ptger4 (prostaglandin E receptor 4 (subtype EP4)): treatment, IMP PMID:19729836
- Rnf40 (ring finger protein 40): ISO PMID:21734099
- Scnn1a (sodium channel, nonvoltage-gated 1 alpha): treatment, ISO PMID:16332930
- Slc4a4 (solute carrier family 4 (anion exchanger), member 4): ISO PMID:12944321
- Stim1 (stromal interaction molecule 1): ISO PMID:26574044

Genes annotated directly: IAGP from MouseDO (4):
- Uox (urate oxidase)
- Grn (granulin)
- Aqp3 (aquaporin 3)
- Sirt1 (sirtuin 1)
